# detection of muscle stretch

Organism: Sus scrofa
Source: Gene Ontology annotations
Aspect: biological process
Evidence codes: IEA electronic annotation

The series of events by which a muscle stretch stimulus is received by a cell and converted into a molecular signal.

Genes annotated directly (2):
- CAV3 (caveolin 3): involved in, IEA
- CSRP3 (cysteine and glycine rich protein 3): involved in, IEA

Identifier: GO:0035995
Parent terms: is a response to muscle stretch; is a detection of mechanical stimulus
